Mental deficiency-epilepsy-endocrine disorders
Homo sapiens, Enrichr library Rare Diseases GeneRIF ARCHS4 Predictions

Set type: genes associated with a disease
Resource: https://www.ncbi.nlm.nih.gov/gene/about-generif

Genes (200):
DHX58, ACOD1, SQOR, CD83, RAB7B, TRIM25, CXCL1, STX11, OASL, GK, TLR8, SNX10, MX2, MAP3K8, CH507-9B2.1, OGFR, TNFAIP8, ACSL1, C2, DDX60L, BATF2, NFKB2, LIPN, LITAF, ZC3H12A,
XXBAC-BPG116M5.17, LAP3, EPSTI1, MSC, CCRL2, AMPD3, IFNGR2, TRIP10, EMILIN2, TNF, ADORA2A, ZNRF2, SLC2A6, PTPN1, COXFA4L3, MAN2B1, GBP2, SERPIND1, TSPAN33, PELI1, LACTB, CMPK2, GBP1, INSIG1, GPR84,
ICAM1, ASGR2, DOT1L, UNC93B1, CCL3, SERPINF2, FTL, NFKBIE, FLVCR2, AC013444.1, GADD45B, HELZ2, PLAUR, BCL3, IFIH1, IFIT3, TOM1, GPR132, OGFRL1, SPHK1, IL10, RAB5C, ELL, SOCS1, NECTIN2,
SLC43A2, AQP9, IL1A, BCL2A1, TLR4, CSF3, WI2-1896O14.1, SLC15A3, TNFRSF1B, IFNB1, ANPEP, TRAF1, SPSB1, NCF2, IL1B, MAP2K3, ABTB2, N4BP1, LILRB4, OSCAR, SRC, IL10RA, DUSP2, CCL3L1, TNFAIP2,
PIK3R5, FNIP2, CASP5, B4GALT5, ISG15, SELENOP, CD40, ADGRE2, HCAR2, RIGI, RSAD2, NINJ1, LILRB5, IRAK2, SLC7A7, LCP2, GRAMD1A, CD80, METRNL, CLCF1, ARHGEF10L, IL15RA, RP11-12A2.1, PARP14, USP12,
IL27, SERPINB2, CHST7, TPRA1, PSTPIP2, NLRP3, RNF19B, CCR5, SLAMF1, IL6, PTGS2, RELB, TLR2, LYN, NAMPT, HCK, NOD2, ATP13A3, DENND5A, FCAMR, IL1RN, FCGRT, SBNO2, KMO, EHD1,
DUSP5, CXCL3, NIPAL4, IGF2R, SOD2, CTSZ, CD68, ACSL4, IFIT2, SLAMF7, BACH1, FFAR3, PIM3, TNFSF9, LILRB2, SAMSN1, PFKFB3, CHMP4B, SIRPA, SIGLEC1, TICAM1, EPOP, PILRA, CXCL2, SMLR1,
CDKN1A, CEBPB, RASL11A, MMP19, PIK3AP1, CLEC4E, CCL3L3, OLR1, SOCS3, MMP9, CXCL8, NEURL3, TNIP1, LILRB1, KDM6B, SIGLEC9, CD274, PPIF, IER3, GCH1, ABCD1, DRAM1, PI4K2B, NFKB1, TNIP3
